Organism: Gallus gallus
Source: Gene Ontology annotations
Aspect: biological process
Evidence codes: IEA electronic annotation

Genes annotated directly: involved in, IEA (4):
- ABCB10 (ATP binding cassette subfamily B member 10)
- SLC6A9 (solute carrier family 6 member 9)
- SLC25A37 (solute carrier family 25 (mitochondrial iron transporter), member 37)
- A0A8V0YHD2

GO term: positive regulation of hemoglobin biosynthetic process
Any process that activates or increases the frequency, rate or extent of the chemical reactions and pathways resulting in the formation of hemoglobin, an oxygen carrying, conjugated protein containing four heme groups and globin.
Identifier: GO:0046985
Synonyms: positive regulation of haemoglobin biosynthesis; positive regulation of haemoglobin biosynthetic process; positive regulation of hemoglobin anabolism; positive regulation of hemoglobin biosynthesis; positive regulation of hemoglobin formation; positive regulation of hemoglobin synthesis
Parent terms: is a positive regulation of macromolecule biosynthetic process; is a regulation of hemoglobin biosynthetic process; is a positive regulation of protein metabolic process
Regulates: positively regulates hemoglobin biosynthetic process
